# tRNA wobble base cytosine methylation

Organism: Schizosaccharomyces pombe
Source: Gene Ontology annotations
Aspect: biological process
Evidence codes: IBA biological aspect of ancestor; ISO sequence orthology

The process in which the base of cytosine at position 34 in the anticodon of a tRNA is post-transcriptionally methylated at the C5 position.

Genes annotated directly (2):
- trm401 (tRNA (cytosine-5-)-methyltransferase): involved in, IBA
- trm402 (tRNA (cytosine-5-)-methyltransferase): involved in, ISO; IBA

Identifier: GO:0002127
Synonyms: wobble position m5C biosynthesis
Parent terms: is a tRNA wobble cytosine modification; is a tRNA C5-cytosine methylation
